Gene list: RA
Species: Homo sapiens
Database: Enrichr library Pfam Domains 2019
Set type: genes whose proteins contain a domain or belong to a family
Resource: https://pfam.xfam.org/

Genes (35):
AFDN, APBB1IP, ARAP1, ARAP2, ARAP3, ARHGAP20, DGKQ, GRB10, GRB14, GRB7, MYO10, MYO9A, MYO9B, PLCE1, PLEKHH3, RADIL, RALGDS, RAPGEF2, RAPGEF6, RAPH1, RASIP1, RASSF1, RASSF2, RASSF3, RASSF4,
RASSF5, RASSF6, RASSF7, RASSF8, RGL1, RGL2, RGL3, RIN1, RIN2, SNX27
